Organism: Caenorhabditis elegans
Source: Alliance of Genome Resources curated wild-type expression (part 16 of 18)
Further genes annotated only to more specific terms: 1231

Genes expressed here, continued:
- mstr-1: (larva Ce, in situ reporter) PMID:15338614; (larva Ce, in situ reporter) PMID:21611156; 4 more
- ptrn-1: (Nematoda Life Stage, in situ reporter) PMID:30955935; (Nematoda Life Stage, in situ reporter) PMID:25437544; 7 more
- did-2 (Charged multivesicular body protein 1b): (larva Ce, in situ reporter) PMID:15338614; (Nematoda Life Stage, in situ reporter) PMID:16049479; 2 more
- Y77E11A.12: (L2 larva Ce, in situ reporter) PMID:11997343; (L3 larva Ce, in situ reporter) PMID:11997343; 3 more
- spas-1: (Nematoda Life Stage, expression assay) PMID:17531954; (Nematoda Life Stage, immunohistochemistry) PMID:17531954
- T07F8.4: (L2 larva Ce, in situ reporter) PMID:17244357; (adult Ce, in situ reporter) PMID:17244357; 4 more
- swm-1: (Nematoda Life Stage, expression assay) PMID:30470702
- nas-12: (adult Ce, in situ reporter) PMID:15338614; (larva Ce, in situ reporter) PMID:15338614
- rbr-2 (Lysine-specific demethylase rbr-2): (larva Ce, in situ reporter) PMID:26811384; (Nematoda Life Stage, in situ reporter) PMID:20555324; 1 more
- grld-1 (RRM domain-containing protein): (Nematoda Life Stage, in situ reporter) PMID:21037582
- mks-1: (Nematoda Life Stage, in situ reporter) PMID:19208769; (Nematoda Life Stage, in situ reporter) PMID:20150540; 1 more
- srxa-7 (G_PROTEIN_RECEP_F1_2 domain-containing protein): (larva Ce, in situ reporter) PMID:15338614; (adult Ce, in situ reporter) PMID:15338614
- cle-1 (Collagen alpha-1(XVIII) chain;Endostatin domain-containing protein;Fibronectin type-III domain-containing protein): (3-fold embryo Ce, in situ reporter) PMID:11257122; (Nematoda Life Stage, immunohistochemistry) PMID:12736328; 10 more
- fkh-8 (Forkhead box protein pes-1): (L1 larva Ce, in situ reporter) PMID:12568714; (elongating embryo Ce, in situ reporter) PMID:12568714; 6 more
- grd-3: (adult Ce, in situ reporter) PMID:10523520
- Y59E9AR.7: (adult Ce, RNA in situ) PMID:16854972
- adbp-1: (embryo Ce, in situ reporter) PMID:18780728; (L4 larva Ce, in situ reporter) PMID:18780728; 6 more
- csn-5: (adult Ce, in situ reporter) PMID:15338614; (Nematoda Life Stage, immunohistochemistry) PMID:12781129; 4 more
- best-13 (Bestrophin homolog 13): (adult Ce, in situ reporter) PMID:15338614; (larva Ce, in situ reporter) PMID:15338614
- metr-1: (larva Ce, in situ reporter) PMID:15338614; (adult Ce, in situ reporter) PMID:15338614
- itx-1: (Nematoda Life Stage, immunohistochemistry) PMID:21055481; (adult Ce, immunohistochemistry) PMID:21055481; 14 more
- gsp-2 (Serine/threonine-protein phosphatase PP1-beta): (Nematoda Life Stage, immunohistochemistry) PMID:12837290; (L4 larva Ce, RNA in situ) PMID:12837290; 11 more
- let-268: (2-fold embryo Ce, in situ reporter) PMID:11071784; (1.5-fold embryo Ce, in situ reporter) PMID:11071784; 4 more
- T27A8.2: (L2 larva Ce, in situ reporter) PMID:17244357; (adult Ce, in situ reporter) PMID:17244357; 6 more
- K08D12.3 (CCHC-type domain-containing protein): (adult Ce, in situ reporter) PMID:15338614; (adult Ce, in situ reporter) PMID:24516405; 2 more
- dyn-1 (Dynamin): (Nematoda Life Stage, in situ reporter) PMID:19531359; (Nematoda Life Stage, immunohistochemistry) PMID:9802908; 16 more
- nas-36 (Zinc metalloproteinase nas-36): (L2 larva Ce, in situ reporter) PMID:15255192; (adult Ce, in situ reporter) PMID:15255192; 3 more
- srxa-3: (adult Ce, in situ reporter) PMID:15338614; (larva Ce, in situ reporter) PMID:15338614
- mtd-1: (L3 larva Ce, in situ reporter) PMID:12385749; (L1 larva Ce, in situ reporter) PMID:12385749; 4 more
- sid-3: (Nematoda Life Stage, in situ reporter) PMID:32384077; (larva Ce, in situ reporter) PMID:24098140; 2 more
- Y25C1A.13: (adult Ce, in situ reporter) PMID:15338614; (larva Ce, in situ reporter) PMID:15338614
- szy-20: (Nematoda Life Stage, immunohistochemistry) PMID:19081077
- rpi-1: (Nematoda Life Stage, in situ reporter) PMID:27930654
- F58H1.2: (L1 larva Ce, in situ reporter) PMID:19543383; (embryo Ce, in situ reporter) PMID:19543383; 3 more
- kin-16: (postembryonic Ce, in situ reporter) PMID:8413302; (Nematoda Life Stage, in situ reporter) PMID:8413302
- gar-2: (Nematoda Life Stage, in situ reporter) PMID:18614679; (all stages Ce, in situ reporter) PMID:11032868
- fath-1: (adult Ce, in situ reporter) PMID:15338614; (larva Ce, in situ reporter) PMID:15338614
- gpa-13: (Nematoda Life Stage, immunohistochemistry) PMID:15342507
- lmtr-3: (Nematoda Life Stage, in situ reporter) PMID:29027899
- sep-1: (Nematoda Life Stage, immunohistochemistry) PMID:17913784; (Nematoda Life Stage, in situ reporter) PMID:20116245
- Y116A8C.20: (L4 larva Ce, in situ reporter) PMID:17244357; (L2 larva Ce, in situ reporter) PMID:17244357; 4 more
- spd-3: (Nematoda Life Stage, in situ reporter) PMID:17947426
- F54C9.9: (embryo Ce, in situ reporter) PMID:7581455; (L1 larva Ce, in situ reporter) PMID:7581455; 4 more
- erp-44.1: (adult Ce, in situ reporter) PMID:15338614; (larva Ce, in situ reporter) PMID:15338614
- alkb-8: (embryo Ce, RT-PCR) PMID:30338756; (L2 larva Ce, RT-PCR) PMID:30338756; 6 more
- flr-1: (Nematoda Life Stage, in situ reporter) PMID:21518154; (L3 larva Ce, in situ reporter) PMID:9751741; 6 more
- str-108: (larva Ce, in situ reporter) PMID:15338614; (adult Ce, in situ reporter) PMID:15338614
- fox-1: (L3 larva Ce, western) PMID:9927456; (L3 larva Ce, in situ reporter) PMID:9927456; 13 more
- unc-108: (elongating embryo Ce, in situ reporter) PMID:18256195; (Nematoda Life Stage, in situ reporter) PMID:29959203; 20 more
- clec-166: (L2 larva Ce, in situ reporter) PMID:11997343; (L4 larva Ce, in situ reporter) PMID:11997343; 3 more
- cec-5: (Nematoda Life Stage, in situ reporter) PMID:22901814
- edc-3: (Nematoda Life Stage, in situ reporter) PMID:30282029; (embryo Ce, in situ reporter) PMID:30282029
- wwp-1: (adult Ce, in situ reporter) PMID:15338614; (larva Ce, in situ reporter) PMID:15338614; 1 more
- glc-1: (all stages Ce, in situ reporter) PMID:22301316
- ZK795.2: (adult Ce, RNA in situ) PMID:16854972
- F22B7.9: (adult Ce, in situ reporter) PMID:7581455; (embryo Ce, in situ reporter) PMID:7581455
- W03C9.2: (Nematoda Life Stage, in situ reporter) PMID:21611156
- vab-1: (Nematoda Life Stage, in situ reporter) PMID:18472420; (Nematoda Life Stage, immunohistochemistry) PMID:22383893; 6 more
- cng-2: (Nematoda Life Stage, in situ reporter) PMID:23886944
- ugt-61 (UDP-glucuronosyltransferase): (adult Ce, in situ reporter) PMID:15338614; (larva Ce, in situ reporter) PMID:15338614
- rde-1: (Nematoda Life Stage, expression assay) PMID:36790166
- nhr-63: (fully-elongated embryo Ce, in situ reporter) PMID:17244357; (L3 larva Ce, in situ reporter) PMID:17244357; 4 more
- B0554.5 (UNC93-like protein MFSD11): (L1 larva Ce, in situ reporter) PMID:17244357; (adult Ce, in situ reporter) PMID:17244357; 4 more
- tmd-2 (Tropomodulin): (Nematoda Life Stage, in situ reporter) PMID:21611156
- F59B10.3: (L3 larva Ce, RNA in situ) PMID:7581456; (L2 larva Ce, RNA in situ) PMID:7581456; 3 more
- exc-9: (Nematoda Life Stage, expression assay) PMID:32860501; (Nematoda Life Stage, in situ reporter) PMID:18384766
- aman-1: (adult Ce, in situ reporter) PMID:15338614; (larva Ce, in situ reporter) PMID:15338614
- such-1: (adult Ce, in situ reporter) PMID:20944012; (L1 larva Ce, in situ reporter) PMID:20944012; 9 more
- dlat-1: (larva Ce, in situ reporter) PMID:15338614; (adult Ce, in situ reporter) PMID:15338614
- ubl-5: (Nematoda Life Stage, in situ reporter) PMID:16816413
- utx-1: (embryo Ce, immunohistochemistry) PMID:22570628; (adult Ce, immunohistochemistry) PMID:22570628; 1 more
- mon-2: (Nematoda Life Stage, in situ reporter) PMID:34860542; (Nematoda Life Stage, in situ reporter) PMID:29367422
- unc-9: (fully-elongated embryo Ce, in situ reporter) PMID:19621339; (larva Ce, in situ reporter) PMID:19621339; 4 more
- ccdc-149: (Nematoda Life Stage, in situ reporter) PMID:27930654; (larva Ce, in situ reporter) PMID:17612406; 1 more
- ehbp-1: (Nematoda Life Stage, in situ reporter) PMID:20573983; (Nematoda Life Stage, in situ reporter) PMID:21611156
- dat-1: (L4 larva Ce, immunohistochemistry) PMID:18094261; (Nematoda Life Stage, in situ reporter) PMID:15992384; 6 more
- scpl-1: (Nematoda Life Stage, immunohistochemistry) PMID:18337465
- T10B5.2: (adult Ce, in situ reporter) PMID:15338614; (larva Ce, in situ reporter) PMID:15338614
- vps-45: (L1 larva Ce, in situ reporter) PMID:11997343; (L4 larva Ce, in situ reporter) PMID:11997343; 7 more
- cdk-1: (Nematoda Life Stage, immunohistochemistry) PMID:20053678; (all stages Ce, western) PMID:10207147; 3 more
- phaf-1: (Nematoda Life Stage, in situ reporter) PMID:21611156
- tra-3: (L1 larva Ce, in situ reporter) PMID:22479198; (adult Ce, in situ reporter) PMID:22479198; 3 more
- rict-1 (RICTOR_N domain-containing protein;Rapamycin-insensitive companion of mTOR domain-containing protein): (L4 larva Ce, in situ reporter) PMID:19260765; (adult Ce, in situ reporter) PMID:19260765; 3 more
- snr-2: (embryo Ce, immunohistochemistry) PMID:12225665; (adult Ce, immunohistochemistry) PMID:12225665; 1 more
- str-90 (Serpentine receptor class r-10): (larva Ce, in situ reporter) PMID:15338614; (adult Ce, in situ reporter) PMID:15338614
- nnt-1: (larva Ce, in situ reporter) PMID:15338614; (adult Ce, in situ reporter) PMID:15338614
- chpf-1: (adult Ce, in situ reporter) PMID:15338614; (larva Ce, in situ reporter) PMID:15338614
- pha-2: (Nematoda Life Stage, in situ reporter) PMID:22901814; (Nematoda Life Stage, in situ reporter) PMID:15282157
- rbm-22: (Nematoda Life Stage, in situ reporter) PMID:21611156
- sftb-2: (adult Ce, in situ reporter) PMID:15338614; (larva Ce, in situ reporter) PMID:15338614
- mig-1: (larva Ce, in situ reporter) PMID:17612406; (Nematoda Life Stage, in situ reporter) PMID:24139806; 2 more
- pad-2: (L3 larva Ce, in situ reporter) PMID:15233996; (L1 larva Ce, in situ reporter) PMID:15233996; 6 more
- maph-1.1: (Nematoda Life Stage, expression assay) PMID:27506200
- fkb-8: (all stages Ce, RT-PCR) PMID:22683625
- gex-3: (Nematoda Life Stage, expression assay) PMID:26434722; (Nematoda Life Stage, in situ reporter) PMID:18938151; 3 more
- unc-51 (Serine/threonine-protein kinase unc-51): (Nematoda Life Stage, in situ reporter) PMID:16887826; (L4 larva Ce, in situ reporter) PMID:7958904; 8 more
- eng-1 (mannosyl-glycoprotein endo-beta-N-acetylglucosaminidase): (adult Ce, in situ reporter) PMID:11997343; (L3 larva Ce, in situ reporter) PMID:11997343; 2 more
- W07G4.5: (larva Ce, in situ reporter) PMID:23530068; (embryo Ce, in situ reporter) PMID:23530068; 1 more
- spe-9: (Nematoda Life Stage, immunohistochemistry) PMID:15282160; (Nematoda Life Stage, immunohistochemistry) PMID:14653860
- srz-103: (adult Ce, in situ reporter) PMID:15338614; (larva Ce, in situ reporter) PMID:15338614
- cyp-14A3: (adult Ce, in situ reporter) PMID:15338614; (larva Ce, in situ reporter) PMID:15338614
- far-7: (L3 larva Ce, expression assay) PMID:12502713; (embryo Ce, expression assay) PMID:12502713; 11 more
- T21C9.13 (DUF4149 domain-containing protein): (adult Ce, RNA in situ) PMID:16854972
- sop-3: (all stages Ce, in situ reporter) PMID:11171401
- srd-1: (L3 larva Ce, in situ reporter) PMID:11572964; (L2 larva Ce, in situ reporter) PMID:11572964; 5 more
- acs-2: (Nematoda Life Stage, in situ reporter) PMID:15719061
- unc-98: (L1 larva Ce, in situ reporter) PMID:17244357; (L1 larva Ce, in situ reporter) PMID:12808046; 16 more
- hrg-4: (L1 larva Ce, in situ reporter) PMID:20686661; (L3 larva Ce, in situ reporter) PMID:20686661; 4 more
- ccf-1: (adult Ce, northern) PMID:16039072; (L3 larva Ce, northern) PMID:16039072; 6 more
- samt-1: (larva Ce, in situ reporter) PMID:15338614; (adult Ce, in situ reporter) PMID:15338614
- mtx-2: (Nematoda Life Stage, in situ reporter) PMID:21611156
- tasp-1: (embryo Ce, expression assay) PMID:29593072; (all stages Ce, expression assay) PMID:29593072
- srg-2: (adult Ce, in situ reporter) PMID:7585938
- set-6: (Nematoda Life Stage, in situ reporter) PMID:32103178
- Y19D10A.10: (adult Ce, in situ reporter) PMID:15338614; (larva Ce, in situ reporter) PMID:15338614
- supr-1: (Nematoda Life Stage, in situ reporter) PMID:25194163
- sam-10: (Nematoda Life Stage, in situ reporter) PMID:21115607; (L2 larva Ce, in situ reporter) PMID:21115607; 6 more
- hsp-16.21: (L1 larva Ce, in situ reporter) PMID:12606046; (L2 larva Ce, in situ reporter) PMID:12606046; 4 more
- F52D10.2: (larva Ce, in situ reporter) PMID:15338614; (adult Ce, in situ reporter) PMID:15338614
- mir-2 (ncRNA): (L1 larva Ce, northern) PMID:12672692; (adult Ce, in situ reporter) PMID:18981266; 10 more
- set-26: (Nematoda Life Stage, expression assay) PMID:29714684; (L1 larva Ce, immunohistochemistry) PMID:22212395; 4 more
- mrg-1: (adult Ce, immunohistochemistry) PMID:17215300; (L1 larva Ce, immunohistochemistry) PMID:17215300; 13 more
- leo-1: (Nematoda Life Stage, in situ reporter) PMID:24721716; (embryo Ce, in situ reporter) PMID:24721716
- gld-4: (Nematoda Life Stage, immunohistochemistry) PMID:19339688
- dsl-1: (L3 larva Ce, in situ reporter) PMID:14960273; (larva Ce, in situ reporter) PMID:15338614
- mrpl-18: (L1 larva Ce, in situ reporter) PMID:17244357; (L2 larva Ce, in situ reporter) PMID:17244357; 4 more
- crml-1: (fully-elongated embryo Ce, in situ reporter) PMID:19244282; (L1 larva Ce, in situ reporter) PMID:19244282; 16 more
- mtch-1: (adult Ce, in situ reporter) PMID:15338614; (larva Ce, in situ reporter) PMID:15338614
- fkb-3: (L1 larva Ce, RT-PCR) PMID:17339317; (L4 larva Ce, RT-PCR) PMID:17339317; 13 more
- qui-1: (Nematoda Life Stage, in situ reporter) PMID:14988722; (Nematoda Life Stage, expression assay) PMID:35201977; 1 more
- nlp-40: (Nematoda Life Stage, in situ reporter) PMID:23583549
- pitr-1: (Nematoda Life Stage, expression assay) PMID:27449055; (Nematoda Life Stage, in situ reporter) PMID:20442418
- col-121: (L1 larva Ce, in situ reporter) PMID:15680404; (embryo Ce, in situ reporter) PMID:15680404; 3 more
- gly-3: (larva Ce, in situ reporter) PMID:15338614
- mog-7: (Nematoda Life Stage, expression assay) PMID:34663906
- nud-2: (Nematoda Life Stage, expression assay) PMID:29348144; (L1 larva Ce, in situ reporter) PMID:11997343; 6 more
- lon-2: (adult Ce, in situ reporter) PMID:17240342; (L1 larva Ce, in situ reporter) PMID:17240342; 5 more
- daf-8: (L2 larva Ce, in situ reporter) PMID:20081192; (adult Ce, in situ reporter) PMID:20081192; 5 more
- mec-6: (Nematoda Life Stage, in situ reporter) PMID:26941331; (Nematoda Life Stage, in situ reporter) PMID:12478294
- sad-1: (L3 larva Ce, in situ reporter) PMID:11182085; (Nematoda Life Stage, in situ reporter) PMID:11182085; 17 more
- snf-12: (embryo Ce, in situ reporter) PMID:21575913; (Nematoda Life Stage, in situ reporter) PMID:21575913; 5 more
- aass-1: (Nematoda Life Stage, in situ reporter) PMID:30573525
- sre-31: (larva Ce, in situ reporter) PMID:15338614; (adult Ce, in situ reporter) PMID:15338614
- marc-3: (embryo Ce, in situ reporter) PMID:15877817; (L1 larva Ce, in situ reporter) PMID:15877817; 1 more
- nhr-17: (L3 larva Ce, in situ reporter) PMID:16458514; (larva Ce, in situ reporter) PMID:15338614; 4 more
- col-43: (L3 larva Ce, in situ reporter) PMID:15808856; (L4 larva Ce, in situ reporter) PMID:15808856; 2 more
- C29F7.2: (larva Ce, in situ reporter) PMID:20929438; (adult Ce, in situ reporter) PMID:20929438
- cog-1: (L1 larva Ce, in situ reporter) PMID:23201143; (L2 larva Ce, in situ reporter) PMID:23201143; 4 more
- pcp-5: (larva Ce, in situ reporter) PMID:15338614; (adult Ce, in situ reporter) PMID:15338614
- crh-2: (L3 larva Ce, in situ reporter) PMID:23586691; (larva Ce, in situ reporter) PMID:15338614; 4 more
- D1046.2 (C2H2-type domain-containing protein): (Nematoda Life Stage, in situ reporter) PMID:22901814
- sma-6: (L4 larva Ce, in situ reporter) PMID:11784045; (1.5-fold embryo Ce, in situ reporter) PMID:11784045; 9 more
- vps-4: (Nematoda Life Stage, in situ reporter) PMID:32668210
- mbd-2: (all stages Ce, RT-PCR) PMID:15576683
- nssp-7: (larva Ce, in situ reporter) PMID:15338614; (adult Ce, in situ reporter) PMID:15338614
- myo-3: (L4 larva Ce, northern) PMID:2300580; (embryo Ce, northern) PMID:2300580; 5 more
- ilys-4: (L1 larva Ce, in situ reporter) PMID:15723795
- srh-28 (Serpentine Receptor, class H): (larva Ce, in situ reporter) PMID:15338614; (adult Ce, in situ reporter) PMID:15338614
- daf-41: (larva Ce, in situ reporter) PMID:15338614; (larva Ce, in situ reporter) PMID:21611156; 3 more
- pdi-3: (embryo Ce, immunohistochemistry) PMID:12424233; (L2 larva Ce, immunohistochemistry) PMID:12424233; 9 more
- kvs-4: (Nematoda Life Stage, in situ reporter) PMID:26762178
- ZK262.2: (adult Ce, in situ reporter) PMID:11997343; (L3 larva Ce, in situ reporter) PMID:11997343; 1 more
- mks-6: (Nematoda Life Stage, in situ reporter) PMID:21422230; (adult Ce, in situ reporter) PMID:15338614; 1 more
- vab-15: (postembryonic Ce, in situ reporter) PMID:11333230; (gastrulating embryo Ce, in situ reporter) PMID:11333230; 10 more
- srx-114: (larva Ce, in situ reporter) PMID:15338614; (adult Ce, in situ reporter) PMID:15338614
- sre-45 (Serpentine receptor class epsilon-45): (larva Ce, in situ reporter) PMID:15338614; (adult Ce, in situ reporter) PMID:15338614
- tsp-1 (Tetraspanin-1): (Nematoda Life Stage, in situ reporter) PMID:38266092
- ceh-75: (fully-elongated embryo Ce, in situ reporter) PMID:17244357; (adult Ce, in situ reporter) PMID:17244357; 8 more
- nhr-2: (adult Ce, immunohistochemistry) PMID:9133437; (gastrulating embryo Ce, RNA in situ) PMID:7607073; 10 more
- twk-6: (larva Ce, in situ reporter) PMID:15338614; (adult Ce, in situ reporter) PMID:15338614
- str-163: (Nematoda Life Stage, in situ reporter) PMID:24646679; (adult Ce, in situ reporter) PMID:15338614; 1 more
- deg-3: (L1 larva Ce, in situ reporter) PMID:7718248; (L2 larva Ce, in situ reporter) PMID:7718248; 2 more
- mbf-1: (Nematoda Life Stage, in situ reporter) PMID:22901814; (adult Ce, in situ reporter) PMID:15338614; 1 more
- T12G3.6: (adult Ce, RNA in situ) PMID:16854972; (L4 larva Ce, RNA in situ) PMID:16854972; 4 more
- rsa-1: (Nematoda Life Stage, immunohistochemistry) PMID:29949401; (embryo Ce, immunohistochemistry) PMID:17218259; 4 more
- mir-794: (adult Ce, in situ reporter) PMID:18981266; (L4 larva Ce, in situ reporter) PMID:18981266; 4 more
- hmg-4: (L2 larva Ce, in situ reporter) PMID:17244357; (adult Ce, in situ reporter) PMID:17244357; 5 more
- ZC328.3: (larva Ce, in situ reporter) PMID:15338614; (adult Ce, in situ reporter) PMID:15338614
- sra-25: (adult Ce, in situ reporter) PMID:15338614; (larva Ce, in situ reporter) PMID:15338614
- glr-1: (Nematoda Life Stage, in situ reporter) PMID:24094107; (Nematoda Life Stage, in situ reporter) PMID:12467596; 8 more
- nhr-89: (all stages Ce, in situ reporter) PMID:10545240
- clec-60: (L3 larva Ce, in situ reporter) PMID:16809667; (L2 larva Ce, in situ reporter) PMID:16809667; 2 more
- D1007.4: (Nematoda Life Stage, in situ reporter) PMID:21611156
- F19F10.11: (embryo Ce, in situ reporter) PMID:11997343
- hlh-29 (BHLH domain-containing protein): (L1 larva Ce, in situ reporter) PMID:17258327; (L4 larva Ce, in situ reporter) PMID:17258327; 9 more
- rars-2 (putative arginine--tRNA ligase, mitochondrial): (adult Ce, in situ reporter) PMID:11997343
- egl-36 (Potassium voltage-gated channel protein egl-36): (postembryonic Ce, in situ reporter) PMID:9247271; (Nematoda Life Stage, in situ reporter) PMID:33688626
- nurf-1 (Bromo domain-containing protein;Bromodomain-containing protein;DDT domain-containing protein;Nucleosome-remodeling factor subunit NURF301;Nucleosome-remodeling factor subunit NURF301-like): (L2 larva Ce, in situ reporter) PMID:17244357; (adult Ce, in situ reporter) PMID:17244357; 5 more
- yop-1: (Nematoda Life Stage, in situ reporter) PMID:17591921; (larva Ce, in situ reporter) PMID:15338614; 2 more
- C29H12.6: (3-fold embryo Ce, in situ reporter) PMID:11997343; (embryo Ce, in situ reporter) PMID:11997343; 6 more
- cyn-6: (embryo Ce, in situ reporter) PMID:12215411; (L1 larva Ce, in situ reporter) PMID:12215411; 1 more
- crb-3: (Nematoda Life Stage, in situ reporter) PMID:25661870
- Y15E3A.4: (Nematoda Life Stage, in situ reporter) PMID:21611156
- cua-1: (L1 larva Ce, in situ reporter) PMID:9862443; (adult Ce, in situ reporter) PMID:9862443; 1 more
- kin-19: (Nematoda Life Stage, in situ reporter) PMID:21127398; (larva Ce, in situ reporter) PMID:15338614; 6 more
- gtl-1: (larva Ce, in situ reporter) PMID:15338614; (adult Ce, in situ reporter) PMID:15338614
- aqp-8: (adult Ce, in situ reporter) PMID:17660295; (L4 larva Ce, in situ reporter) PMID:17660295; 3 more
- msp-77: (Nematoda Life Stage, immunohistochemistry) PMID:15975936
- ccr-4: (L3 larva Ce, in situ reporter) PMID:16458514; (adult Ce, in situ reporter) PMID:16458514; 4 more
- pgm-1: (adult Ce, in situ reporter) PMID:15338614; (larva Ce, in situ reporter) PMID:15338614
- ttr-8: (adult Ce, in situ reporter) PMID:15338614; (larva Ce, in situ reporter) PMID:15338614
- snpc-1.3: (L4 larva Ce, in situ reporter) PMID:17244357; (fully-elongated embryo Ce, in situ reporter) PMID:17244357; 5 more
- hlh-14: (Nematoda Life Stage, in situ reporter) PMID:14627726; (proliferating embryo Ce, in situ reporter) PMID:14627726
- stam-1: (embryo Ce, immunohistochemistry) PMID:21193406; (Nematoda Life Stage, in situ reporter) PMID:17581863; 2 more
- slc-5A12: (adult Ce, in situ reporter) PMID:15338614; (larva Ce, in situ reporter) PMID:15338614
- gly-14: (L1 larva Ce, RT-PCR) PMID:9867843; (adult Ce, RT-PCR) PMID:9867843; 9 more
- col-49: (L4 larva Ce, RT-PCR) PMID:24569038; (L4 larva Ce, in situ reporter) PMID:29604168; 3 more
- him-1: (Nematoda Life Stage, immunohistochemistry) PMID:12827206; (Nematoda Life Stage, in situ reporter) PMID:26841696
- nhr-22: (adult Ce, in situ reporter) PMID:15338614; (larva Ce, in situ reporter) PMID:15338614
- fbn-1: (Nematoda Life Stage, in situ reporter) PMID:32636811
- gsto-1: (adult Ce, in situ reporter) PMID:17901115; (L4 larva Ce, in situ reporter) PMID:17901115; 4 more
- lim-6: (L3 larva Ce, in situ reporter) PMID:17244357; (fully-elongated embryo Ce, in situ reporter) PMID:17244357; 9 more
- dhhc-14: (fully-elongated embryo Ce, in situ reporter) PMID:17244357; (adult Ce, in situ reporter) PMID:17244357; 4 more
- ran-2: (L2 larva Ce, in situ reporter) PMID:11997343; (embryo Ce, in situ reporter) PMID:11997343; 1 more
- fdr-1: (larva Ce, in situ reporter) PMID:15338614; (adult Ce, in situ reporter) PMID:15338614
- cye-1: (fully-elongated embryo Ce, in situ reporter) PMID:12606285; (Nematoda Life Stage, in situ reporter) PMID:17115027; 17 more
- him-8: (Nematoda Life Stage, immunohistochemistry) PMID:21876678; (Nematoda Life Stage, immunohistochemistry) PMID:16360035; 1 more
- cav-1 (Caveolin;Caveolin-1): (L1 larva Ce, in situ reporter) PMID:17629760; (embryo Ce, immunohistochemistry) PMID:10559886; 14 more
- txt-1: (Nematoda Life Stage, in situ reporter) PMID:16049479
- pkn-1: (adult Ce, in situ reporter) PMID:15338614; (adult Ce, in situ reporter) PMID:21611156; 4 more
- cey-2: (Nematoda Life Stage, in situ reporter) PMID:22901814; (Nematoda Life Stage, in situ reporter) PMID:25378320; 6 more
- T27F6.6: (larva Ce, in situ reporter) PMID:15338614; (adult Ce, in situ reporter) PMID:15338614
- plr-1: (Nematoda Life Stage, in situ reporter) PMID:24401370; (1.5-fold embryo Ce, in situ reporter) PMID:25448694; 10 more
- ntl-3: (adult Ce, in situ reporter) PMID:15338614; (larva Ce, in situ reporter) PMID:15338614
- fat-7: (adult Ce, in situ reporter) PMID:16839188; (adult Ce, in situ reporter) PMID:15338614; 5 more
- unc-94: (elongating embryo Ce, immunohistochemistry) PMID:22771044; (embryo Ce, immunohistochemistry) PMID:24677443; 9 more
- imp-1: (larva Ce, in situ reporter) PMID:15338614; (adult Ce, in situ reporter) PMID:15338614
- erh-2 (Enhancer of rudimentary homolog 2): (embryo Ce, in situ reporter) PMID:31147388; (Nematoda Life Stage, in situ reporter) PMID:31147388; 1 more
- noca-2: (Nematoda Life Stage, expression assay) PMID:36395330
- cpi-2: (L4 larva Ce, RT-PCR) PMID:16857685; (L4 larva Ce, RT-PCR) PMID:15664654; 15 more
- hmr-1: (L3 larva Ce, in situ reporter) PMID:11790304; (Nematoda Life Stage, in situ reporter) PMID:30389847; 14 more
- cpr-3 (Cathepsin B-like cysteine proteinase 3): (L3 larva Ce, RT-PCR) PMID:8561899; (adult Ce, in situ reporter) PMID:15338614; 6 more
- egl-10: (Nematoda Life Stage, western) PMID:19923320; (all stages Ce, immunohistochemistry) PMID:8548815; 1 more
- cec-1: (blastula embryo Ce, RNA in situ) PMID:8812132; (fully-elongated embryo Ce, immunohistochemistry) PMID:8812132; 10 more
- sra-39: (adult Ce, in situ reporter) PMID:15338614; (larva Ce, in situ reporter) PMID:15338614
- mir-72: (adult Ce, RT-PCR) PMID:23599497; (fully-elongated embryo Ce, in situ reporter) PMID:18981266; 16 more
- prp-8: (larva Ce, in situ reporter) PMID:15338614; (adult Ce, in situ reporter) PMID:15338614
- selt-1.2 (Thioredoxin reductase-like selenoprotein T homolog selt-1.2): (all stages Ce, RT-PCR) PMID:28347729; (Nematoda Life Stage, in situ reporter) PMID:28347729
- daao-1: (elongating embryo Ce, in situ reporter) PMID:22393259; (adult Ce, in situ reporter) PMID:22393259; 7 more
- slc-30A5 (Proton-coupled zinc antiporter SLC30A5): (Nematoda Life Stage, in situ reporter) PMID:21611156
- hpl-1: (adult Ce, in situ reporter) PMID:11850401; (Nematoda Life Stage, in situ reporter) PMID:11850401; 1 more
- hlh-30: (larva Ce, in situ reporter) PMID:15338614; (Nematoda Life Stage, in situ reporter) PMID:23586691; 3 more
- cey-3: (L4 larva Ce, in situ reporter) PMID:17244357; (Nematoda Life Stage, in situ reporter) PMID:25378320; 5 more
- mfap-1: (Nematoda Life Stage, in situ reporter) PMID:22829783
- T10B11.6: (adult Ce, in situ reporter) PMID:15338614; (adult Ce, in situ reporter) PMID:21611156; 3 more
- paxt-1: (Nematoda Life Stage, immunohistochemistry) PMID:24462208; (all stages Ce, immunohistochemistry) PMID:24462208
- perm-5: (adult Ce, in situ reporter) PMID:15749820; (adult Ce, in situ reporter) PMID:11997343; 2 more
- ant-1.4: (larva Ce, in situ reporter) PMID:15338614; (adult Ce, in situ reporter) PMID:15338614; 1 more
- snpc-4: (Nematoda Life Stage, in situ reporter) PMID:25373775; (L4 larva Ce, in situ reporter) PMID:21177963
- mlt-2: (Nematoda Life Stage, expression assay) PMID:27799278
- age-1: (Nematoda Life Stage, in situ reporter) PMID:16950159; (L1 larva Ce, in situ reporter) PMID:22701676; 3 more
- gon-1 (A disintegrin and metalloproteinase with thrombospondin motifs gon-1;Peptidase M12B domain-containing protein): (gastrulating embryo Ce, in situ reporter) PMID:26218657; (all stages Ce, in situ reporter) PMID:10376599; 2 more
- R01E6.5 (Histidine-rich glycoprotein-like): (adult Ce, RNA in situ) PMID:15987632
- rml-1: (adult Ce, in situ reporter) PMID:21611156; (adult Ce, in situ reporter) PMID:15338614; 3 more
- uggt-1: (L3 larva Ce, RNA in situ) PMID:16854972; (L2 larva Ce, RNA in situ) PMID:16854972; 17 more
- him-10: (Nematoda Life Stage, immunohistochemistry) PMID:11402066
- gpb-2: (comma embryo Ce, in situ reporter) PMID:11333232; (fully-elongated embryo Ce, in situ reporter) PMID:11333232; 6 more
- hrg-13: (adult Ce, in situ reporter) PMID:15338614; (larva Ce, in situ reporter) PMID:15338614
- rpl-29: (Nematoda Life Stage, in situ reporter) PMID:28767038
- nhx-8: (larva Ce, in situ reporter) PMID:15338614; (Nematoda Life Stage, in situ reporter) PMID:12021279; 1 more
- dyf-11: (Nematoda Life Stage, in situ reporter) PMID:18369462; (1.5-fold embryo Ce, in situ reporter) PMID:18173744; 10 more
- cat-4: (embryo Ce, in situ reporter) PMID:25808955; (adult Ce, in situ reporter) PMID:25808955; 1 more
- sec-61.G: (Nematoda Life Stage, in situ reporter) PMID:22901814; (adult Ce, RNA in situ) PMID:8707849
- noah-1: (Nematoda Life Stage, expression assay) PMID:37129010; (Nematoda Life Stage, expression assay) PMID:32636811; 1 more
- elo-3: (adult Ce, in situ reporter) PMID:15338614; (larva Ce, in situ reporter) PMID:15338614
- flp-34 (FMRF-Like Peptide): (adult Ce, in situ reporter) PMID:15338614; (larva Ce, in situ reporter) PMID:15338614
- cutc-1 (Copper homeostasis protein cutC homolog): (Nematoda Life Stage, in situ reporter) PMID:21611156
- K07H8.2: (adult Ce, in situ reporter) PMID:15338614; (larva Ce, in situ reporter) PMID:15338614
- srb-6: (larva Ce, in situ reporter) PMID:15338614; (adult Ce, in situ reporter) PMID:7585938; 1 more
- rsr-1 (PWI domain-containing protein): (embryo Ce, in situ reporter) PMID:11997343
- mig-13: (Nematoda Life Stage, in situ reporter) PMID:10412978; (larva Ce, in situ reporter) PMID:17612406; 7 more
- lab-1: (Nematoda Life Stage, immunohistochemistry) PMID:18923084
- thoc-1: (Nematoda Life Stage, in situ reporter) PMID:30146163
- sec-23: (Nematoda Life Stage, in situ reporter) PMID:14551256
- pges-2: (Nematoda Life Stage, in situ reporter) PMID:19896965
- htp-3 (HORMA domain-containing protein): (Nematoda Life Stage, immunohistochemistry) PMID:18267094; (Nematoda Life Stage, immunohistochemistry) PMID:19574299
- R12C12.6: (L1 larva Ce, in situ reporter) PMID:11997343; (L3 larva Ce, in situ reporter) PMID:11997343; 3 more
- kbrl-1: (adult Ce, in situ reporter) PMID:15338614; (larva Ce, in situ reporter) PMID:15338614
- lem-4: (Nematoda Life Stage, immunohistochemistry) PMID:22770216
- nphp-1: (Nematoda Life Stage, in situ reporter) PMID:18316409; (Nematoda Life Stage, in situ reporter) PMID:15817158; 12 more

Structure: C. elegans anatomical entity
An anatomical entity of the nematode Caenorhabditis elegans.
Identifier: WBbt:0000100
Child terms with annotated genes: Cell (4923); Functional system (5725); Anatomy (5205); Nucleus (8)
